# positive regulation of retinoic acid receptor signaling pathway (GO:0048386)

Organism: Mus musculus
Source: miEAA, GO Annotations indirect mature

microRNAs (14):
mmu-miR-5101, mmu-miR-664-3p, mmu-miR-3968, mmu-miR-9-5p, mmu-miR-694, mmu-miR-5113, mmu-miR-3095-3p, mmu-miR-362-5p, mmu-miR-30e-5p, mmu-miR-182-5p, mmu-miR-466l-3p, mmu-miR-129-5p, mmu-miR-181a-5p, mmu-miR-361-5p
